Organism: Homo sapiens
Source: CellMarker 2.0
Tissue: Intestine
Condition: normal

Marker genes (2):
- CGA (glycoprotein hormones, alpha polypeptide): experiment (PMID 32488028)
- CHGA (chromogranin A): experiment (PMID 32410729)

Cell type: Enteroendocrine cell, Intestine
Cell Ontology: CL:0000164
Papers: Identification of novel, clinically correlated autoantigens in the monogenic autoimmune syndrome APS1 by proteome-wide PhIP-Seq. eLife 2020 (PMID 32410729) | Human norovirus targets enteroendocrine epithelial cell in the small intestine. Nature communications 2020 (PMID 32488028)
